Disease: tonsillitis
Species: Homo sapiens
Database: Rat Genome Database disease ontology annotations
Description: An upper respiratory tract disease which is characterized by inflammation of the tonsils resulting from bacterial (Group A streptococcus) and viral (Epstein-Barr virus, adenovirus) infections. Symptoms include a severe sore throat, painful or difficult swallowing, coughing, headache, myalgia, fever and chills.
Identifier: DOID:10456
Synonyms: chronic tonsillitis; throat infection - tonsillitis; Tonsillitides
Parent terms: is a pharyngitis; is a upper respiratory tract disease
Evidence codes: IAGP association of genotype and phenotype; IEP expression pattern

Genes annotated directly (2):
- IGFBP3 (insulin like growth factor binding protein 3): treatment, IEP PMID:27738609
- MYH9 (myosin heavy chain 9): IAGP from ClinVar PMID:10973259
